Organism: Mus musculus
Source: Alliance of Genome Resources disease annotations
Evidence codes: IEA electronic annotation

Associated genes (1):
- Gsn (gelsolin): implicated via orthology, IEA based on GSN (Hsa)

Disease: Finnish type amyloidosis
An amyloidosis that is characterized by abnormal deposits of amyloid protein that mainly affect the eyes, nerves and skin and has material basis in mutations in the gelsolin gene (GSN), and has symptom corneal lattice dystrophy, has symptom bilateral facial paralysis, has symptom cutis laxa.
Identifier: DOID:0050637
Synonyms: AGel amyloidosis; amyloid cranial neuropathy with lattice corneal dystrophy; amyloidosis 5; amyloidosis due to mutant gelsolin; amyloidosis V; cerebral amyloid angiopathy, GSN-related
Parent terms: is a primary cutaneous amyloidosis; is a lattice corneal dystrophy
